ZNF154 (zinc finger protein 154)
Homo sapiens, ChEA3 tissue library, prostate

Content: genes co-expressed with the factor in samples of this tissue

Co-expressed genes (300):
POLR1HASP, TPTEP1, SLC71A3P, ZNF345, RP11-726G1.1, CCDC180, RRN3P1, RP11-252A24.2, CHFR, PDXDC2P, FAM153B, SUGT1, LRRC37BP1, SUZ12P1, HLA-L, UHRF2P1, OR2A9P, PRICKLE2, SCIMP, PARGP1, FER1L5, SIGLEC10, BMS1P1, SPDYE1, GTF2IP7,
DET1, UBE2Q2P1, KCNJ13, FAM153CP, AF011889.5, ZNF518A, PDPK2P, BMS1P2, ALG1L2, HAPSTR1, ZNF383, AC002429.5, ZC3H12B, LINC00680, WHAMMP3, EIF4ENIF1, UBE2Q2P2, ZNF839P1, SYNM, BEAN1, GANC, DNM1P51, CECR7, RP11-295P9.13, C2orf92,
HMBOX1, RP11-308D16.2, PDXDC1, RP11-815J4.6, SYNE3, RP3-449O17.1, AMZ1, IFT38, RP11-9J18.1, TTBK2, NFATC3, CEP164P1, AC156455.2, RP13-726E6.2, RP5-1063M23.3, NKAPP1, LASP1NB, CCPG1, CD99P1, SBF2, NBPF12, CCDC200, ZNF839, RP11-174O3.3, TIAM2,
TRMT44, GTF2IP12, CCDC32, ANKRD6, TAOK1, ADAM20P1, ZNF891, ASXL3, R3HDM2, IL21R, ZNF611, SERTM2, SH3BP5, ABCA9, TPTE2P2, FBXO24, MRPS31P5, RTL1, CTD-2311M21.2, SLC44A3-AS1, TIMM23B, RAB40A, MAGI2, SMIM8, RP11-574E24.3,
ZNF529, ZNF19, TPTE2P5, RASGRF2, RP11-568K15.1, UBXN8, IRAK3, ZNF831, RP11-353N4.5, CLCP1, RP11-33B1.1, GPR65, USP49, ZNF512, SPDYE5, CACNB2, CYP17A1, KIF27, ULK4, PLGLB1, DISC1, PLA2R1, TSPAN10, RP11-848P1.9, CHST12,
RP11-206L10.8, NPAP1, ARMCX4, NBPF1, FBXL13, CTD-2554C21.2, LMOD1, ACSM5, AKAP13, LILRA6, CTXND1, SRD5A2, FILIP1, GRIFIN, OR5BK1P, RRN3P2, SNCAIP, CC2D2B, TAF1, LAT, FDPSP7, ZNF280D, AC006116.20, DTWD1, CTD-2666L21.1,
FAM153A, CYP2G1P, SUGT1P3, ZC3H6, CARINH, AC007326.1, ZNF337, ABRAXAS1, NR2E3, ZRANB1, SLC19A3, TMC3, LRP2BP, VDAC1P8, SLC6A21P, SNX20, IL2RA, BMS1P17, GNRHR, ZNF773, FRRS1L, FAM90A2P, CLEC19A, MALRD1, EEF1DP7,
RP11-403I13.9, CAPN3, EPB41L4A, POM121L9P, MACROD2, FGF10, RP11-574K11.31, OR2A1, LRRC37B, RP11-586D19.1, IGFL4, SEPTIN7P6, FAM90A24, GBGT1, KIZ, OR5BT1P, BBOF1, L3MBTL1, ABCB1, MRLN, EPC1, GPR79P, HNRNPA1P14, RPL23AP51, RP11-15B24.5,
SLITRK5, ADGRE1, CADM3, ANKRD20A5P, PDPR, BLID, RP11-84A14.6, PPP2R2B, RP11-403I13.4, NOTCH2NLA, SUGT1P2, ADRA1A, CASP8AP2, CLVS2, TRIOBP, AAMDC, RPL23AP11, XKR4, SEC16B, SIGLEC6, CTD-3088G3.8, RP13-210D15.9, TAS2R12P, SDHAP1, ZNF333,
ARSLP1, CTC-295J13.3, RP11-407P15.1, RP11-504P24.3, RP11-100G15.12, HMGN2P27, ENPP7P1, RP11-157L3.6, LRCH3, ZNF417, ATF7, CLDN34, BMS1P3, ZNF442, GS1-124K5.8, RP13-33H18.1, AC016582.2, RP11-106M3.2, OR10AB1P, ANTXRLP1, MTHFD1P1, RHEX, ZFP92, APELA, PMM2,
GAN, PIGL, CCDC171, OR5E1P, RP11-236F9.2, FOXN3, RP11-686G8.1, DEFB109B, SMG1P1, RP4-809F18.1, RP11-697N18.3, TTN, ANKFN1, LDC1P, LRRC37A3, TRGV5, PIK3R6, AC004381.8, RP11-303G3.6, PRKG1, ADGRD1, TMEM132B, RP11-274B21.13, CELF6, RP11-885B4.2,
BPIFB9P, CCDC196, PPP2R2D, RP11-505K9.4, TMEM247, ACKR5, ZNF23, RP11-98L12.2, PRSS51, ELMO1, KCNN3, LINC00674, RP11-382B18.5, RP11-727A23.8, CYP4F24P, RP11-342A23.1, RP11-741G21.1, TUNAR, TRGV1, RP11-433C9.3, RP11-536C10.20, RP11-402G3.5, PKD1L3, AC027682.1, RP11-605P22.1
